# Oxfendazole

Organism: Homo sapiens
Source: DSigDB
Evidence: PubChem bioassay activity

Targets (7):
- VDR (vitamin D receptor)
- NR1H4 (nuclear receptor subfamily 1 group H member 4)
- TDP1 (tyrosyl-DNA phosphodiesterase 1): Potency 8.4144 uM
- STK33 (serine/threonine kinase 33)
- AR (androgen receptor): Ratio Potency (uM) 10.0846 uM; Ratio Potency (uM) 11.3785 uM
- ESR1 (estrogen receptor 1): ER Potency (uM) 4.32331 uM; Potency 12.1847 uM
- AHR (aryl hydrocarbon receptor): AhR Potency (uM) 1.93115 uM; Potency 3.0607 uM; Potency 3.7578 uM; AhR Potency (uM) 5.62256 uM
